Organism: Homo sapiens
Source: DSigDB
Evidence: PubChem bioassay activity

Targets (2):
- RGS12 (regulator of G protein signaling 12)
- GNAI1 (G protein subunit alpha i1)

Compound: 4-[2-(pyrrolidin-1-yl)ethyl]pyridine
